# degenerating mesonephric portion of male paramesonephric duct

Organism: Mus musculus
Source: Alliance of Genome Resources curated wild-type expression
Aspect: anatomical structure

Genes expressed here (10):
- Ano1 (anoctamin 1, calcium activated chloride channel): (TS23, RNA in situ)
- Cdh4 (cadherin 4): (TS23, RNA in situ)
- Fgf15 (fibroblast growth factor 15): (TS23, RNA in situ)
- Gja1 (gap junction protein, alpha 1): (TS23, RNA in situ)
- Hoxb8 (homeobox B8): (TS23, RNA in situ)
- Kdm1a (lysine (K)-specific demethylase 1A): (TS22, RNA in situ)
- Lbx2 (ladybird homeobox 2): (TS22, RNA in situ) PMID:18304314
- Lhx1 (LIM homeobox protein 1): (TS23, knock-in reporter) PMID:14695376; (TS23, RNA in situ)
- Ltbp1 (latent transforming growth factor beta binding protein 1): (TS23, RNA in situ)
- Npnt (nephronectin): (TS23, RNA in situ)

Identifier: EMAPA:29161
Parent terms: part of mesonephros of male; part of paramesonephric duct of male
